# transcription factor TFIIH holo complex

Organism: Xenopus laevis
Source: Gene Ontology annotations
Aspect: cellular component
Evidence codes: IEA electronic annotation

A complex that is capable of kinase activity directed towards the C-terminal Domain (CTD) of the largest subunit of RNA polymerase II and is essential for initiation at RNA polymerase II promoters in vitro. It is composed of the core TFIIH complex and the TFIIK complex.

Genes annotated directly: part of, IEA (4):
gtf2h2.S, gtf2h3.L, cdk7.L, mnat1.L

Further genes annotated to more specific terms (1):
ccnh.L

Identifier: GO:0005675
Synonyms: cyclin-dependent protein kinase activating kinase holoenzyme complex; holo TFIIH complex
Parent terms: is a nuclear cyclin-dependent protein kinase holoenzyme complex; is a carboxy-terminal domain protein kinase complex; is a RNA polymerase II transcription regulator complex; part of RNA polymerase II, holoenzyme
Child terms with annotated genes: transcription factor TFIIK complex (2)
